Organism: Gallus gallus
Source: Gene Ontology annotations
Aspect: biological process
Evidence codes: IEA electronic annotation; ISS sequence or structural similarity

Genes annotated directly (4):
- BATF3 (basic leucine zipper ATF-like transcription factor 3): involved in, IEA
- GAS6 (growth arrest specific 6): involved in, IEA
- IRF8 (interferon regulatory factor 8): involved in, ISS; IEA
- TRPM2 (transient receptor potential cation channel subfamily M member 2): involved in, IEA

Further genes annotated to more specific terms (2):
CAMK4, DCSTAMP

GO term: dendritic cell differentiation
The process in which a precursor cell type acquires the specialized features of a dendritic cell. A dendritic cell is a leukocyte of dendritic lineage specialized in the uptake, processing, and transport of antigens to lymph nodes for the purpose of stimulating an immune response via T cell activation.
Identifier: GO:0097028
Parent terms: is a mononuclear cell differentiation
Child terms with annotated genes: plasmacytoid dendritic cell differentiation (1); myeloid dendritic cell differentiation (3)
